regulation of long-term neuronal synaptic plasticity
Bos taurus, Gene Ontology annotations

A process that modulates long-term neuronal synaptic plasticity, the ability of neuronal synapses to change long-term as circumstances require. Long-term neuronal synaptic plasticity generally involves increase or decrease in actual synapse numbers.

Identifier: GO:0048169
Parent terms: is a regulation of neuronal synaptic plasticity
Child terms with annotated genes: positive regulation of long-term neuronal synaptic plasticity (2)
Aspect: biological process
Evidence codes: IBA biological aspect of ancestor; IEA electronic annotation

Genes annotated directly (4):
- NETO1 (neuropilin and tolloid like 1): involved in, IEA
- RAB5A (RAB5A, member RAS oncogene family): involved in, IBA
- SYNPO (synaptopodin): involved in, IEA
- SYP (synaptophysin): involved in, IEA

Further genes annotated to more specific terms (2):
FXR2, FXR1
